# cerebellum

Organism: Homo sapiens
Source: TISSUES (Jensen lab), knowledge channel; confidence from 1 to 5
Aspect: BrendaTissueOBO

A large dorsally projecting part of the brain concerned especially with the coordination of muscles and the maintenance of bodily equilibrium, situated between the brain stem and the back of the cerebrum , and formed in humans of two lateral lobes and a median lobe.

Genes annotated directly: confidence 4, UniProtKB-RC (846):
C1orf174, PCDHA12, TARS3, AAK1, CKMT1A, LHX1, RAB8B, ADGRF3, POMT2, TCEAL4, PDCD6, PAX6, TMEM120B, GPR83, HPCAL4, TTC8, PTCHD1, PPP1CB, ZBTB33, WIPF2, SPRY3, BLVRB, TRADD, USP31, ZNF688,
DAD1, TMEM222, GALNT13, FOLR2, ARF3, PENK, GNG13, KNDC1, ATF3, ZNF512, UQCRQ, SCARB2, POU1F1, CAP1, RCN1, SYT15, LAMC2, RAB11B, TMSB4X, SLC18B1, ZNF860, EEF1D, TRHR, QDPR, H4C4,
RHOC, HNMT, ASAH1, BCL2L2-PABPN1, CEBPD, TXNDC9, DDIT4L, RPS7, WSB1, SYPL2, RTRAF, PGRMC1, GHRHR, FBXO2, ESYT3, DMTF1, H4C5, KAT7, ATAD2, UBE4B, TPI1, ATP1A1, AFF2, GPR50, RPS6,
SPP1, LACTB, LPIN1, NOS1, BROX, ERBIN, SNAP91, PCBP3, ITGB4, POLR2L, NINL, MAOA, SLC25A23, SYT14, RNF180, ZNF195, ULBP1, RPS24, HNRNPC, PNMA2, SEZ6L2, FGFR2, TTBK2, KCNJ10, SLC35E2B,
ZP2, GZF1, ALDOC, CEP295, ARL5A, EPM2A, SLC6A15, CPLX1, ARSB, NAP1L5, IMMP1L, IFITM10, PSMC1, ZSCAN4, ETFB, DPY19L3, ARF1, PPP6C, VCP, PIWIL4, AVPI1, CGA, MEAF6, NTAQ1, ATP1B3,
FYB1, NCR3LG1, TMEM229B, KRT83, KLHL8, PCSK6, SYNE1, POMC, GATC, NUDC, MSTO1, CYTH1, ZNF593, ITM2B, ADAM22, TRIM52, GCNT2, AUP1, PRDX2, CHCHD10, GRIN1, TEF, RNF168, SGMS1, MET,
BTN2A2, DPH5, CHMP2B, TLE5, KRT72, GNB5, H4C16, OR10J1, HMGCLL1, SCG2, HSP90AA1, NFU1, MTCL2, DAPK1, KHDC1, CCNY, RPS6KA6, CALB1, BARHL1, GRID2IP, ZNF365, KCNJ3, CCSER2, TMEM132B, CACNA2D1,
RPL30, MGST3, CANX, RBFOX3, ATP5F1E, OTUD6B, SLC38A11, CLDN9, CYP26B1, PI16, NRBP2, ATP2A2, GNG3, GPR37L1, CTSC, PLAGL1, ASB16, CNIH4, RPL31, ACOT4, MRPL13, ALPL, NDUFB1, PHC2, SYNGR1,
SCGN, SPOCK1, RSBN1L, PHKG2, CLEC16A, HS6ST1, PTDSS1, ASPHD2, NAF1, KCTD14, KCNJ6, BBOF1, STK35, FADS6, VDAC1, C2CD5, TMEM182, ATP8B2, ODAD2, ZNF567, H4C8, MTUS2, PDCL, TMOD2, HILPDA,
CFAP47, IFI6, NOVA1, RAB9B, H0YGG7_HUMAN, ADCYAP1R1, OTX2, SNCAIP, RTN4, SYT2, MPP1, NDRG4, CHGA, SNUPN, COPG1, G6PC2, RIPOR1, KTN1, GRIA1, H4C13, SLC26A10P, E9PME4_HUMAN, RPL27, GABRA2, SLC47A1,
MAPK13, UQCC1, ST8SIA3, GLRA2, VBP1, PGK1, PSMD4, CBLN1, H4C14, VN1R1, RPS26, RPLP1, QPCTL, CATSPER3, OGN, IL16, PDZD11, NDUFB9, MTCL1, GARNL3, KCNJ5, PSMC5, TALDO1, CLP1, RPS3,
LPL, H4C11, CCDC62, ZNF846, RPL28, MUS81, ZIC1, WSCD2, DIS3L2, SMPX, RALY, NTNG1, PNMA1, GADL1, H4C1, GEMIN5, C15orf61, DYNLL1, CNTN5, DLG4, GAS7, AMPH, TXNL4A, C9orf72, GNG5,
RNF113A, PCSK9, HAPLN2, NGFR, CNTN6, CPLX2, GAMT, SLC35E2A, RPL32, VTN, EDNRA, BCL2L2, HVCN1, YWHAH-AS1, CA8, SNX3, ZFP2, ZCCHC12, TMCC2, SSBP3, DYNC1LI1, ABHD6, CYCS, GRM4, NUTF2,
ZNF12, OSBPL7, NDUFV3, CACNG8, PRKAR2A, IL15, FDFT1, SH3BP2, TASOR, PMF1, SARAF, CRB2, AKAP8, SNX18, IGSF1, H4C15, TLR4, KCNMA1, PHF3, KCND1, TOM1, RAB11FIP3, GRID2, SPEN, CACNG3,
COA4, PPP1R7, RDH12, SON, ZFYVE21, CHN2, RAB10, SLC46A3, SF1, DUSP11, MOAP1, SCG3, ZNF565, RPLP2, MAP3K4, GABRA6, SPIN1, ADAM11, BMP10, ABR, PLEKHG4, COX6B1, LMBR1L, COPS4, RACK1,
SLC4A10, TRIM67, CLIP3, SSX2IP, RPL26L1, GRPEL2, NEUROD1, POLR1D, IFNA13, INSIG2, RASD1, H4C12, GHSR, CCDC136, RAD21, GPR179, FIBP, DOC2A, CDH18, RPL24, RAP1GAP2, TSPAN13, CMPK1, NUDT4, TMEM44,
ATP6V1A, TCEAL2, UST, AMER3, GIPC1, ZNF273, NPM2, DNAJC5, TCEAL7, MCF2L2, HDGF, GCAT, H4C6, MYH2, DGKZ, POPDC3, TUBA4A, DBNL, BRPF1, NSUN7, POLR3H, TARS1, MAP4, CRB1, ABI1,
GPATCH11, NDUFB8, DROSHA, FRMD3, IFT46, RBM25, DDX10, TIMP4, C14orf132, ASIC4, NAP1L1, COX17, CCT8, SSH3, GNRHR, DRC11, GGPS1, NIPBL, SLC50A1, UBE2Q1, CFAP221, H4C3, MAD2L2, NAT10, ITM2C,
TSEN54, DAO, MRO, SMDT1, MSH6, CORO7-PAM16, H4C2, PTPN12, WFDC9, SNX2, LHB, GRB10, DOLPP1, ARK2C, THRB, CCT7, S100PBP, POLD2, SSBP2, NSMAF, FAM174A, JAML, ZFYVE28, RPS20, NDUFA13,
MALSU1, CPLANE1, RPL10A, NAPG, ZIC4, CAPRIN2, IRAK1BP1, H2AZ1, RPL7A, NFKBIA, CABP1, ZNF574, QPCT, CRYL1, CCAR1, KY, CDKL1, OTOR, NUDT18, PIGK, GRIN2A, PAX5, ZNF521, HIF3A, FTH1,
KRTAP22-1, CARNS1, CNBP, PCDHAC2, AMT, SMYD4, ADGRB3, ILK, ATP6V1E1, PTN, GTF3C6, SLC1A3, AP3B2, FKBP7, CYB5D1, SNRPB2, CLCN4, NSF, RYR2, COPS2, SETD2, PTGES3, FGA, PNPLA6, PHACTR1,
PHLDA3, ABHD17A, CDH17, FADS1, H1-3, CNTN1, ST8SIA5, MOV10L1, TPPP3, VMA22, CCDC92, BEND6, CNNM4, POLG2, FN1, FGFR4, CACNG2, CSE1L, ATP6V0E2, RPL23, ZNF471, LCMT1, PDCD5, CRHR1, ANKH,
DPM1, UNC13C, NMU, GABBR2, HAUS3, PVALB, ATP6V1D, NACA, ZNF497, HYOU1, PPT1, PLXDC1, DIPK2A, KLHL2, ZNF454, ACOT7, UROS, GABARAPL2, EIF1B, ADAMTS18, MGAT3, PLEKHB2, FNBP1L, KRTAP5-2, RUNDC3A,
NFKBIZ, C1QC, AFAP1L2, TTYH3, NUP54, CAMK4, B4GALNT4, POLR2G, CCNG2, INPP5J, KCNK10, COX18, NREP, CLN3, ACES_HUMAN, SLC25A28, SEZ6, PAPLN, MYO15A, MRPL33, ANKRD34A, H4C9, KIF15, KRT222, TENT4A,
RPS3A, E9PPC7_HUMAN, LRP6, STXBP5, BEX3, TXN, CACNA1A, SSR3, RASSF2, NCOA6, BBOX1, CDR2, SLC25A43, MED13L, FLRT2, PPP1R17, TRAPPC9, RPL29, RPS15A, RBM48, PIGP, NPC1, SCFD1, NTF3, SLC6A12,
GET3, IFNA1, CKB, PSRC1, SLC16A3, NDUFS3, NEURL2, MAN2C1, RLF, GLI3, EIF4E3, SPEG, SLC4A1, B4GALT5, C2CD4D, ABL1, MSRA, ZNF638, RHBG, ANKRD28, PSMA6, RNF25, ING4, PLK5, LDAF1,
PTPN23, TMEM14A, RGS9BP, IGF2, ZNF708, CORO7, CPLX4, RFLNA, PEX14, CFAP20, FGF1, ODF2L, DPF1, EVPL, NCOR2, SLC35G2, MAP2K5, GH1, RPS23, AMER2, ZC4H2, RAN, RPS6KL1, ZFR, SFI1,
TRAF2, OXCT1, DLG2, SURF4, RNPC3, APOE, MDGA1, EIF3K, TOE1, RUVBL1, PYDC1, CTNNA1, CALB2, PPM1K, NAGK, DKK1, TTC9B, GABRA1, NACA2, BICD1, NQO2, TRAK2, SCRN1, ATAD1, RPL37A,
SEC11C, LETM1, TTLL7, SNRNP200, RPL19, CSDE1, NCOA3, UQCC2, CA10, P2RX2, VIPR1, IFT122, HNRNPH1, VAMP2, ZBTB39, ACADVL, PPP4R1, ZNF577, YPEL4, MTOR, MYRFL, ZNF354B, ATXN1, SLC25A21, TP53BP1,
HYAL4, ANKS6, MORC2, FBXO15, AK9, PTH1R, SPTBN5, TMEM9, CHCHD2, FGGY, SUN1, CLCA4, APP, SCD, CKMT1B, COQ5, SLC35F1, SLC12A4, PITHD1, C1QTNF3, CYBC1, ADRA1A, LDLRAD3, MRPS21, EFCAB3,
RPL36A, MCEMP1, CHD1, RPL39, RAB8A, NUPR1, EXOSC3, TVP23B, PRB4, ATL2, PPFIA4, ARHGAP22, ERO1B, NRG1, MDH1, DTX3, RFX3, RPL37, SLC35B1, EXD3, GJB3, SUMO2, CCDC120, ARF4, APBB1,
GJA1, SAMM50, ATP5MG, OR12D2, EIF1AX, PRODH, HLA-DRB1, ZNF28, APOD, CHGB, CLEC18B, VPS25, B4DF76_HUMAN, SCG5, LRIT3, FLVCR2, HNRNPA1L2, PRKCQ, R3HCC1L, KCNK9, SYT4, SYNJ1, ZNF417, FAM171B, PEBP1,
EIF2A, SNRPN, CFLAR, RPS29, RAB27A, TEP1, GAL, ZNF765, SIRT7, RMP64, GRIN2B, LMTK1, STRAP, BABAM1, MMAA, HMG20B, ABHD12, FGF5, GSTA4, CCT3, RAB3A, MED22, ERCC1, VARS2, SAMD9,
ZNF684, GSTK1, PPP2R3C, NDRG2, CALCRL, SNRPE, RGN, TMEM179, HAGHL, TRAPPC2L, UTS2B, FAIM2, PHYHIPL, RHBDL3, DEPDC5, TUBA1A, METTL6, HMGB1, NDUFV1, NRBF2, LCN1

Identifier: BTO:0000232
Parent terms: part of metencephalon
Child terms with annotated genes: hypophysis (157)
